Organism: Saccharomyces cerevisiae S288C
Source: Gene Ontology annotations
Aspect: biological process
Evidence codes: IMP mutant phenotype

Genes annotated directly (1):
- RAD53 (serine/threonine/tyrosine protein kinase RAD53): involved in, IMP PMID:24130507

Further genes annotated to more specific terms (1):
RAP1

GO term: telomere maintenance in response to DNA damage
Any process that occur in response to the presence of critically short or damaged telomeres.
Identifier: GO:0043247
Synonyms: DNA damage response, telomere maintenance
Parent terms: is a telomere maintenance; is a DNA damage response
Child terms with annotated genes: protection from non-homologous end joining at telomere (1)
